Organism: Homo sapiens
Source: miEAA, NPInter mature

microRNAs (1):
- hsa-miR-615-3p

microRNA set: HEATR6
